# Pigmented Basal Cell Carcinoma

Organism: Homo sapiens
Source: DisGeNET, all sources
Class: Neoplastic Process

Score 0.3 or more (28):
ASIP, ERBB2, GLI2, IL6, KRT5, KRT17, MC1R, MYCN, PIK3CA, PPP6C, PTCH1, PTPN14, RASA1, RB1, SMO, TERT, TP53, TYR, XPA, XRCC3, BAP1, PTCH2, WHR1, LATS1, SLC45A2,
SUFU, FBXW7, CLPTM1L

UMLS: C1368275
